Organism: Homo sapiens
Source: Enrichr library Elsevier Pathway Collection
Set type: genes taking part in a curated pathway
Resource: http://www.transgene.ru/disease-pathways/

Genes (29):
MTOR XBP1 ATF6 SIRT1 AMBRA1 ULK2 ULK1 PIK3C3 HSPA5 ATG12 BECN1 ATG101 ERN1 FOXO3 ATG16L1 MAP1LC3B ATG14 MAP1LC3A HSPA8 WIPI1 DNAJC10 ATG7 ATG13 HSPA1A EDEM1
RUBCN LAMP2 RB1CC1 ATG5

Set: Autophagic-Lysosomal System Decline Associated with Aging
